GO term: phospholipase D inhibitor activity
Species: Rattus norvegicus
Database: Gene Ontology annotations
Description: Binds to and stops, prevents or reduces the activity of phospholipase D.
Identifier: GO:0060961
Parent terms: is a phospholipase inhibitor activity
Aspect: molecular function
Evidence codes: IDA direct assay; ISO sequence orthology

Genes annotated directly (1):
- Snap91 (synaptosome associated protein 91): enables, IDA PMID:9188501

Shown not to apply (1):
- Snca (synuclein alpha): enables, ISO
